Cell type: Squamous-differentiation cell, Bladder, Bladder Cancer
Species: Homo sapiens
Database: CellMarker 2.0
Papers: Identification of glycogene-type and validation of ST3GAL58 as a biomarker predicts clinical outcome and cancer cell invasion in urinary bladder cancer. Theranostics 2020 (PMID 32929335)
Tissue: Bladder
Condition: Bladder Cancer

Marker genes (7):
- DSC3 (desmocollin 3): review (PMID 32929335)
- S100A8 (S100 calcium binding protein A8): review (PMID 32929335)
- DSC2 (desmocollin 2): review (PMID 32929335)
- DSC1 (desmocollin 1): review (PMID 32929335)
- S100A7 (S100 calcium binding protein A7): review (PMID 32929335)
- DSG1 (desmoglein 1): review (PMID 32929335)
- DSG3 (desmoglein 3): review (PMID 32929335)
